AGN194204
Homo sapiens, Probes & Drugs

Targets (6):
- RARA (retinoic acid receptor alpha): biochemical pActivity 5.02
- RARB (retinoic acid receptor beta): biochemical pActivity 4.69; cellular pActivity 6.47
- RARG (retinoic acid receptor gamma): biochemical pActivity 4.8; cellular pActivity 6.7
- RXRA (retinoid X receptor alpha): agonist; biochemical pActivity 9.4; cellular pActivity 8.82
- RXRB (retinoid X receptor beta): agonist; biochemical pActivity 8.6; cellular pActivity 8.7
- RXRG (retinoid X receptor gamma): biochemical pActivity 8.74; cellular pActivity 9.0
